Organism: Homo sapiens
Source: ChEA3 tissue library, lung
Content: genes co-expressed with the factor in samples of this tissue

Co-expressed genes (300):
RP11-558F24.2, AC140725.8, DMRTB1, GOLGA2P6, MEP1AP4, AC115115.4, DUTP4, SLC25A5P9, CBX1P5, OR4K5, KLF8P1, IGKV3OR22-2, RP11-51E20.1, AC110754.3, IRGC, CST8, RP5-964H19.2, ZNF705D, RPL6P21, RP11-959F10.5, KYNUP3, RP1-131F15.2, EPO, ACTG1P16, RPL29P2,
MTND5P28, SLC29A4P1, BOD1L2, FAM197Y9, AC006987.6, AF165138.7, TECTB, RP11-527L4.9, SERPINE3, LCE1B, CENPUP2, POU5F1P5, RPL23AP22, CH507-42P11.1, AC092638.2, IPO8P1, RPS6P21, GJA1P1, REXO1L6P, RP11-638L3.4, CACNG3, NRBF2P4, AC013470.8, GOLGA8S, GAN,
AC002310.17, PRR9, PAX2, LRRC63, ERLIN2, LCNL1, KLF15, CRB1, SPRR2E, CHRNA4, ANKRD20A7P, AICDA, RBMY2FP, LMOD2, RP5-928E24.4, OR8B5P, ABHD17AP6, ARK2C, RASA4B, ENTPD8, RP11-329N22.2, ADCYAP1R1, ADAM20P1, AC004019.10, SRRM3,
GDF7, CFHR3, IBA57, OR7E148P, PGAM1P11, SSX5, SHC1P2, GRID2, HS3ST3B1, RUNDC3B, KCNK10, MAFA, FAM110D, FOXI2, ZNF688, STAR, UCN3, SYCP3, RP11-350E12.5, NTNG2, FOXB1, ASTN1, GAD2, PPIAP19, NUTM2G,
RIPPLY3, SPINK13, IFNL3P1, AKR1C8, CTD-2062F14.2, CYP3A4, RPS26P47, GRIA4, NOVA1, TBR1, RP11-722G7.1, RPS2P45, ASGR1, ADPRHL1, POM121L9P, RBBP8P1, ADAMTS18, UBE3D, RP11-123C21.2, RP1-296G17.3, ADRB1, FIS1, ANKRD34A, CDK4P1, ZNF284,
CELF5, SPMIP5, SLITRK2, AC007040.11, ZNF285, RP11-766F14.2, ALG14, KB-1980E6.2, RP11-5A19.5, PCBD2, ZNF492, FAM181B, CDH4, ABC7-42418200C9.1, RPL37AP1, SYT12, SLITRK3, PSD4, GPT, AFMID, TRMT9B, ZIC1, ATP8A2, CICP27, TMPRSS11B,
UBTFL11, MSX1, CDHR2, MIR9-1HG, PLA2G3, AC074141.3, TMEM41A, AC083899.1, MOBP, RP11-503N18.5, SENP2, WSCD2, RP11-12A20.7, SUMO2P17, AC002429.5, GARNL3, NPM2, OPRK1, TCEANC, FRMPD3, AFF2, TLCD2, SCLY, RP11-350G24.2, PAK5,
PROSER3, SLC25A48, BCL10, RND2, CCDC192, RNF150, LILRA5, MAS1, SLC5A5, CRIPT, PGLYRP2, CFAP251, STRN3, RNASE10, RP11-1348G14.1, RP11-69H7.2, NPFFR1, PPIAL4G, USP27X, FAM180B, WBP11P1, DNAJB5P1, JAKMIP2, DSTNP1, PCK1,
SKIDA1, CSRP3, CCDC121, RP11-324H7.1, ACKR2, RP11-333E13.4, GABRA4, IPO5P1, OSTM1, AC008686.1, GCM1, BEGAIN, NXPH3, CCNDBP1, DLG2, CORIN, RP11-628J14.1, FANCD2, LAMB4, TEX2, EBF1, HAUS2, GPLD1, CTSLP2, ZNF414,
NPB, CACNA1E, CPEB1, SALL4, CD180, RPL7P41, BCRP2, PEAK3, CXXC4, AMER3, SYT2, SLC26A4, ABCC13, FUT2, RP1-34L19.1, CRX, NDE1P2, NIFKP4, CNGA1, AQR, KCTD16, RP11-252A24.2, CYP4A11, RPLP0P2, LGI1,
GPR63, AP1S3, ZNF286B, C2orf68, RP11-386I23.1, CDKL1, CSPG5, CASKIN1, DPF1, POU3F2, KCTD6, KDM3B, GSG1L, EMX2, ETV3, AC079753.4, KRTAP4-16, SIX3, RP11-15G8.1, SLC4A1, ZNF66, FKBP9P1, ATP2B2, SRARP, TCEANC2,
PSG6, CCNC, AC004386.4, KDM8, DAW1, ERBB4, TMC1, TEDDM1, FAM76A, MAPKBP1, KNG1, ZNF19, CSF2RA, PMEL, PXYLP1, MYH7B, CACNG2, RPS3AP46, CCDC170, LYPD4, RP3-393P12.1, ANKS1B, HINT3, HS3ST4, PAX5

Transcription factor: LMX1A (LIM homeobox transcription factor 1 alpha)
